GOBP_LYMPHOCYTE_CHEMOTAXIS
Mus musculus, MSigDB 2026.2.Mm, GO biological process

lymphocyte chemotaxis

Exact source: GO:0048247

Members (44):
- Adam10 (a disintegrin and metallopeptidase domain 10)
- Adam17 (a disintegrin and metallopeptidase domain 17)
- Adam8 (a disintegrin and metallopeptidase domain 8)
- Ccl2 (C-C motif chemokine ligand 2)
- Ccl21a (C-C motif chemokine ligand 21 (serine))
- Ccl26 (C-C motif chemokine ligand 26)
- Ccl27a (C-C motif chemokine ligand 27A)
- Ccl3 (C-C motif chemokine ligand 3)
- Ccl5 (C-C motif chemokine ligand 5)
- Ccl7 (C-C motif chemokine ligand 7)
- Ccr2 (C-C motif chemokine receptor 2)
- Ccr7 (C-C motif chemokine receptor 7)
- Ch25h (cholesterol 25-hydroxylase)
- Cklf (chemokine-like factor)
- Cx3cl1 (C-X3-C motif chemokine ligand 1)
- Cxcl10 (C-X-C motif chemokine ligand 10)
- Cxcl12 (C-X-C motif chemokine ligand 12)
- Cxcl13 (C-X-C motif chemokine ligand 13)
- Cxcl14 (C-X-C motif chemokine ligand 14)
- Cxcl16 (C-X-C motif chemokine ligand 16)
- Cxcl17 (C-X-C motif chemokine ligand 17)
- Cxcr3 (C-X-C motif chemokine receptor 3)
- Cyp7b1 (cytochrome P450, family 7, subfamily b, polypeptide 1)
- Gas6 (growth arrest specific 6)
- Gpr15lg (G protein coupled receptor 15 ligand)
- Gpr183 (G protein-coupled receptor 183)
- Gpr25 (G protein-coupled receptor 25)
- Hsd3b7 (hydroxy-delta-5-steroid dehydrogenase, 3 beta- and steroid delta-isomerase 7)
- Il4 (interleukin 4)
- Klrk1 (killer cell lectin-like receptor subfamily K, member 1)
- Msmp (microseminoprotein, prostate associated)
- Nedd9 (neural precursor cell expressed, developmentally down-regulated gene 9)
- Oxsr1 (oxidative-stress responsive 1)
- Padi2 (peptidyl arginine deiminase, type II)
- Plec (plectin)
- Ptk2b (PTK2 protein tyrosine kinase 2 beta)
- Slc12a2 (solute carrier family 12, member 2)
- Slc8b1 (solute carrier family 8 (sodium/lithium/calcium exchanger), member B1)
- Stk39 (serine/threonine kinase 39)
- Tmem102 (transmembrane protein 102)
- Tnfsf14 (tumor necrosis factor (ligand) superfamily, member 14)
- Wnk1 (WNK lysine deficient protein kinase 1)
- Wnt5a (WNT family member 5A)
- Xcl1 (chemokine (C motif) ligand 1)
